PHF5A (Homo sapiens): relations recorded in MSigDB transcription factor motif sets

PHF5A has its expression controlled by AR; ATP12A; E2F1; E2F4; ELK1; ESRRA; FOXN1; LEF1; RB1; RORA; SF1; SP1; TFDP1; TFDP2.